Necessary for fitness genes
Saccharomyces cerevisiae, GenAge model organisms

Genes (492):
- ACH1: manipulation: lifespan decrease
- ADA2: manipulation: lifespan decrease up to 50%
- ADD37: manipulation: lifespan decrease
- ADD66: manipulation: lifespan decrease
- ADE17: manipulation: lifespan decrease
- ADK1: manipulation: lifespan decrease
- ADR1: manipulation: lifespan decrease up to 35%
- AIM24: manipulation: lifespan decrease
- AIM36: manipulation: lifespan decrease
- AKR1: manipulation: lifespan decrease up to 50%
- ALD3: manipulation: lifespan decrease
- ALT2: manipulation: lifespan decrease up to 50%
- AMN1: manipulation: lifespan decrease
- ANS1: manipulation: lifespan decrease up to 25%
- APE3: manipulation: lifespan decrease
- APL2: manipulation: lifespan decrease up to 25%
- APM1: manipulation: lifespan decrease up to 50%
- ARD1: manipulation: lifespan decrease
- ARF1: manipulation: lifespan decrease up to 50%
- ARG2: manipulation: lifespan decrease
- ARO7: manipulation: lifespan decrease
- ARP1: manipulation: lifespan decrease up to 40%
- ASF1: manipulation: lifespan decrease up to 74%
- ASG1: manipulation: lifespan decrease
- ATG1: manipulation: lifespan decrease up to 70%
- ATG10 (E2-like conjugating enzyme): manipulation: lifespan decrease
- ATG12: manipulation: lifespan decrease
- ATG13 (serine/threonine protein kinase regulatory subunit ATG13): manipulation: lifespan decrease
- ATG14: manipulation: lifespan decrease
- ATG15: manipulation: lifespan decrease up to 40%
- ATG16: manipulation: lifespan decrease
- ATG17: manipulation: lifespan decrease up to 70%
- ATG18: manipulation: lifespan decrease up to 50%
- ATG2: manipulation: lifespan decrease
- ATG21: manipulation: lifespan decrease
- ATG29: manipulation: lifespan decrease
- ATG39: manipulation: lifespan decrease
- ATG5: manipulation: lifespan decrease
- ATG7: manipulation: lifespan decrease up to 70%
- ATG8: manipulation: lifespan decrease
- ATG9: manipulation: lifespan decrease
- ATH1: manipulation: lifespan decrease
- ATP18: manipulation: lifespan decrease up to 40%
- ATP4: manipulation: lifespan decrease up to 10%
- AVT1 (Avt1p): manipulation: lifespan decrease
- BAP2: manipulation: lifespan decrease
- BCK1: manipulation: lifespan decrease
- BCS1: manipulation: lifespan decrease
- BCY1: manipulation: lifespan decrease
- BEM1: manipulation: lifespan decrease up to 75%
- BNI1: manipulation: lifespan decrease up to 65%
- BPH1: manipulation: lifespan decrease
- CAJ1 (Caj1p): manipulation: lifespan decrease
- CAT5: manipulation: lifespan decrease up to 50%
- CBP2: manipulation: lifespan decrease
- CBP4 (Cbp4p): manipulation: lifespan decrease
- CCS1: manipulation: lifespan decrease up to 50%
- CDH1: manipulation: lifespan decrease up to 45%
- CHL1: manipulation: lifespan decrease up to 50%
- CHP1: manipulation: lifespan decrease
- CIT1: manipulation: lifespan decrease
- CIT2: manipulation: lifespan decrease
- CLA4: manipulation: lifespan decrease up to 60%
- CLB1: manipulation: lifespan decrease up to 50%
- CLB2: manipulation: lifespan decrease up to 50%
- CLG1: manipulation: lifespan decrease
- COA6: manipulation: lifespan decrease
- COQ1: manipulation: lifespan decrease
- COQ10: manipulation: lifespan decrease
- COQ3: manipulation: lifespan decrease
- COQ5: manipulation: lifespan decrease
- COR1: manipulation: lifespan decrease
- COX11: manipulation: lifespan decrease
- COX23: manipulation: lifespan decrease up to 50%
- CPS1: manipulation: lifespan decrease
- CSG2: manipulation: lifespan decrease up to 40%
- CTK1: manipulation: lifespan decrease up to 80%
- CUP9: manipulation: lifespan decrease up to 30%
- CWH43: manipulation: lifespan decrease
- CYC1: manipulation: lifespan decrease up to 60%
- CYC2: manipulation: lifespan decrease
- CYC3: manipulation: lifespan decrease up to 20%
- CYT2: manipulation: lifespan decrease up to 25%
- DAP2: manipulation: lifespan decrease up to 19%
- DBF2: manipulation: lifespan decrease up to 60%
- DBP1 (putative DEAD-box ATP-dependent RNA helicase DBP1): manipulation: lifespan decrease up to 50%
- DCN1: manipulation: lifespan decrease
- DGR2: manipulation: lifespan decrease
- DID2: manipulation: lifespan decrease
- DIF1: manipulation: lifespan decrease up to 20%
- DOA4: manipulation: lifespan decrease up to 50%
- DOT1: manipulation: lifespan decrease up to 24%
- DPB4: manipulation: lifespan decrease up to 15%
- DPH1: manipulation: lifespan decrease
- DUG2: manipulation: lifespan decrease
- DUN1: manipulation: lifespan decrease up to 25%
- DYN2: manipulation: lifespan decrease
- ECM33: manipulation: lifespan decrease
- ECM34: manipulation: lifespan decrease
- EFT1: manipulation: lifespan decrease up to 30%
- EFT2: manipulation: lifespan decrease
- EGD1 (Egd1p): manipulation: lifespan decrease
- EGD2: manipulation: lifespan decrease up to 20%
- ENV11: manipulation: lifespan decrease up to 60%
- ERG24: manipulation: lifespan decrease up to 50%
- ERG5: manipulation: lifespan decrease up to 35%
- ERG6: manipulation: lifespan decrease up to 50%
- ESC2: manipulation: lifespan decrease up to 50%
- ESL2: manipulation: lifespan decrease
- ETR1: manipulation: lifespan decrease up to 45%
- EXO1: manipulation: lifespan decrease
- FAT1: manipulation: lifespan decrease
- FET3: manipulation: lifespan decrease
- FIG4: manipulation: lifespan decrease up to 30%
- FIN1: manipulation: lifespan decrease up to 30%
- FMC1: manipulation: lifespan decrease
- FMP16 (Fmp16p): manipulation: lifespan decrease up to 40%
- FMP46: manipulation: lifespan decrease up to 20%
- FMT1: manipulation: lifespan decrease
- FOX2: manipulation: lifespan decrease up to 30%
- FTR1: manipulation: lifespan decrease
- FUM1 (fumarase FUM1): manipulation: lifespan decrease
- FUN12: manipulation: lifespan decrease up to 40%
- GAL80: manipulation: lifespan decrease
- GAS1 (1,3-beta-glucanosyltransferase GAS1): manipulation: lifespan decrease up to 20%
- GCN5: manipulation: lifespan decrease up to 50%
- GDH3: manipulation: lifespan decrease
- GEP3 (Gep3p): manipulation: lifespan decrease
- GET2: manipulation: lifespan decrease
- GFD2: manipulation: lifespan decrease
- GID7: manipulation: lifespan decrease
- GID8: manipulation: lifespan decrease
- GIN4: manipulation: lifespan decrease up to 35%
- GLK1: manipulation: lifespan decrease up to 15%
- GMC2: manipulation: lifespan decrease up to 50%
- GPB1: manipulation: lifespan decrease
- GPT2: manipulation: lifespan decrease
- GPX2 (glutathione peroxidase GPX2): manipulation: lifespan decrease up to 35%
- GSY2 (glycogen (starch) synthase GSY2): manipulation: lifespan decrease up to 50%
- GTR1: manipulation: lifespan decrease up to 36%
- GYP1: manipulation: lifespan decrease
- HAP3: manipulation: lifespan decrease up to 50%
- HAT1: manipulation: lifespan decrease up to 50%
- HDA2: manipulation: lifespan decrease
- HER2: manipulation: lifespan decrease
- HFA1: manipulation: lifespan decrease
- HIS7 (imidazoleglycerol-phosphate synthase): manipulation: lifespan decrease
- HMI1: manipulation: lifespan decrease
- HNT3: manipulation: lifespan decrease
- HRD3: manipulation: lifespan decrease
- HRT3: manipulation: lifespan decrease up to 50%
- HSP104: manipulation: lifespan decrease up to 40%
- HST1 (histone deacetylase HST1): manipulation: lifespan decrease
- HTD2: manipulation: lifespan decrease
- HXT5: manipulation: lifespan decrease
- ICL1: manipulation: lifespan decrease
- INM2: manipulation: lifespan decrease up to 70%
- INO4: manipulation: lifespan decrease
- INP53: manipulation: lifespan decrease up to 50%
- IZH3: manipulation: lifespan decrease
- JID1: manipulation: lifespan decrease
- JNM1: manipulation: lifespan decrease
- KEX2: manipulation: lifespan decrease
- KGD1: manipulation: lifespan decrease up to 50%
- KSS1: manipulation: lifespan decrease up to 33%
- LAS21: manipulation: lifespan decrease
- LDB16: manipulation: lifespan decrease
- LDB19: manipulation: lifespan decrease
- LHS1: manipulation: lifespan decrease up to 50%
- LIP2: manipulation: lifespan decrease
- LOS1: manipulation: lifespan decrease
- LPD1: manipulation: lifespan decrease
- LSC1: manipulation: lifespan decrease
- LSC2: manipulation: lifespan decrease
- LSM6: manipulation: lifespan decrease
- LST7: manipulation: lifespan decrease up to 40%
- LYS1 (saccharopine dehydrogenase (NAD+, L-lysine-forming)): manipulation: lifespan decrease
- MAK10: manipulation: lifespan decrease
- MAK3: manipulation: lifespan decrease
- MAL33: manipulation: lifespan decrease
- MAY24: manipulation: lifespan decrease
- MCH5: manipulation: lifespan decrease
- MCO32: manipulation: lifespan decrease
- MDM20: manipulation: lifespan decrease
- MEC1: manipulation: lifespan decrease up to 66%
- MED1: manipulation: lifespan decrease
- MET5: manipulation: lifespan decrease
- MET6: manipulation: lifespan decrease
- MHP1: manipulation: lifespan decrease
- MIS1: manipulation: lifespan decrease
- MKK1: manipulation: lifespan decrease
- MME1: manipulation: lifespan decrease up to 20%
- MNE1: manipulation: lifespan decrease
- MOH1: manipulation: lifespan decrease
- MON2 (Mon2p): manipulation: lifespan decrease
- MPC1: manipulation: lifespan decrease
- MPO1: manipulation: lifespan decrease
- MRE11: manipulation: lifespan decrease up to 50%
- MRH4: manipulation: lifespan decrease
- MRP1: manipulation: lifespan decrease
- MRP2: manipulation: lifespan decrease
- MRP51: manipulation: lifespan decrease
- MRPL11: manipulation: lifespan decrease
- MRPL17: manipulation: lifespan decrease
- MRPL20: manipulation: lifespan decrease
- MRPL22: manipulation: lifespan decrease
- MRPL24: manipulation: lifespan decrease
- MRPL32: manipulation: lifespan decrease
- MRPL38: manipulation: lifespan decrease
- MRPL39: manipulation: lifespan decrease up to 20%
- MRPL9: manipulation: lifespan decrease
- MRPS16: manipulation: lifespan decrease
- MRS2: manipulation: lifespan decrease
- MRS4: manipulation: lifespan decrease up to 40%
- MRT4 (ribosome assembly factor MRT4): manipulation: lifespan decrease up to 50%
- MRX16: manipulation: lifespan decrease up to 35%
- MRX18: manipulation: lifespan decrease
- MRX21: manipulation: lifespan decrease up to 20%
- MSH2: manipulation: lifespan decrease up to 50%
- MSH6: manipulation: lifespan decrease up to 50%
- MSS116: manipulation: lifespan decrease
- MSS18: manipulation: lifespan decrease
- MTC1: manipulation: lifespan decrease
- MTC5 (Mtc5p): manipulation: lifespan decrease up to 35%
- MTC7: manipulation: lifespan decrease
- MTO1: manipulation: lifespan decrease
- NAM2: manipulation: lifespan decrease
- NCR1: manipulation: lifespan decrease up to 50%
- NFU1: manipulation: lifespan decrease
- NIP100: manipulation: lifespan decrease
- NMD2: manipulation: lifespan decrease
- NPL3: manipulation: lifespan decrease up to 50%
- NRK1: manipulation: lifespan decrease up to 20%
- NSR1: manipulation: lifespan decrease up to 50%
- NTH1: manipulation: lifespan decrease up to 15%
- NUP170: manipulation: lifespan decrease up to 50%
- NYV1 (Nyv1p): manipulation: lifespan decrease up to 50%
- OMA1: manipulation: lifespan decrease up to 70%
- OPI3: manipulation: lifespan decrease
- OSH2: manipulation: lifespan decrease
- PAA1: manipulation: lifespan decrease
- PAC10: manipulation: lifespan decrease up to 20%
- PAU2: manipulation: lifespan decrease
- PCA1: manipulation: lifespan decrease
- PCK1: manipulation: lifespan decrease
- PCL6: manipulation: lifespan decrease
- PCP1: manipulation: lifespan decrease
- PDA1: manipulation: lifespan decrease up to 20%
- PDC1: manipulation: lifespan decrease
- PDE2: manipulation: lifespan decrease
- PEP12: manipulation: lifespan decrease up to 25%
- PET111: manipulation: lifespan decrease
- PET112: manipulation: lifespan decrease
- PET117: manipulation: lifespan decrease
- PEX14 (Pex14p): manipulation: lifespan decrease
- PEX2: manipulation: lifespan decrease
- PEX5 (Pex5p): manipulation: lifespan decrease
- PEX6: manipulation: lifespan decrease
- PFA3: manipulation: lifespan decrease up to 25%
- PFA5: manipulation: lifespan decrease up to 20%
- PHO2: manipulation: lifespan decrease up to 25%
- PHO23 (Pho23p): manipulation: lifespan decrease
- PHO85: manipulation: lifespan decrease up to 45%
- PIM1: manipulation: lifespan decrease up to 50%
- PMP1: manipulation: lifespan decrease
- PMP3: manipulation: lifespan decrease
- PMS1: manipulation: lifespan decrease
- PMT1: manipulation: lifespan decrease
- PNT1: manipulation: lifespan decrease
- POG1: manipulation: lifespan decrease
- PPA2: manipulation: lifespan decrease
- PPH3: manipulation: lifespan decrease up to 20%
- PPZ1: manipulation: lifespan decrease
- PRE9 (proteasome core particle subunit alpha 3): manipulation: lifespan decrease up to 20%
- PRX1: manipulation: lifespan decrease
- PRY1: manipulation: lifespan decrease up to 50%
- PSD1: manipulation: lifespan decrease
- PTC5: manipulation: lifespan decrease up to 50%
- PTH1: manipulation: lifespan decrease
- PTK2 (protein kinase PTK2): manipulation: lifespan decrease
- PUB1: manipulation: lifespan decrease up to 25%
- PUN1: manipulation: lifespan decrease
- QCR7 (ubiquinol--cytochrome-c reductase subunit 7): manipulation: lifespan decrease up to 30%
- QCR8: manipulation: lifespan decrease
- QRI5: manipulation: lifespan decrease
- RAD10: manipulation: lifespan decrease
- RAD4: manipulation: lifespan decrease
- RAD50: manipulation: lifespan decrease up to 70%
- RAD51: manipulation: lifespan decrease up to 40%
- RAD52: manipulation: lifespan decrease up to 70%
- RAD57: manipulation: lifespan decrease up to 40%
- RAD9: manipulation: lifespan decrease up to 50%
- RAV1: manipulation: lifespan decrease
- RCI37: manipulation: lifespan decrease
- REG1 (protein phosphatase regulator REG1): manipulation: lifespan decrease
- RHO5: manipulation: lifespan decrease
- RIE1: manipulation: lifespan decrease
- RIM11: manipulation: lifespan decrease
- RIM15: manipulation: lifespan decrease
- RKR1: manipulation: lifespan decrease
- RLM1: manipulation: lifespan decrease
- RMD8: manipulation: lifespan decrease
- RMD9: manipulation: lifespan decrease
- RNR3: manipulation: lifespan decrease up to 50%
- ROY1: manipulation: lifespan decrease
- RPL13B: manipulation: lifespan decrease up to 50%
- RPL17B: manipulation: lifespan decrease up to 25%
- RPL20A (60S ribosomal protein eL20 RPL20A): manipulation: lifespan decrease up to 40%
- RPL34A: manipulation: lifespan decrease up to 25%
- RPL37A: manipulation: lifespan decrease up to 50%
- RPL39: manipulation: lifespan decrease up to 45%
- RPL43A: manipulation: lifespan decrease up to 60%
- RPL6A: manipulation: lifespan decrease up to 25%
- RPN4 (stress-regulated transcription factor RPN4): manipulation: lifespan decrease up to 40%
- RPO41: manipulation: lifespan decrease
- RPP1A: manipulation: lifespan decrease up to 30%
- RPS0B (40S ribosomal protein uS2 RPS0B): manipulation: lifespan decrease up to 20%
- RPS17A: manipulation: lifespan decrease up to 15%
- RPS1B (40S ribosomal protein eS1 RPS1B): manipulation: lifespan decrease up to 30%
- RPS21B: manipulation: lifespan decrease up to 20%
- RPS24B: manipulation: lifespan decrease up to 20%
- RPS27A: manipulation: lifespan decrease up to 20%
- RPS27B: manipulation: lifespan decrease up to 30%
- RPS4A: manipulation: lifespan decrease up to 15%
- RPS7A: manipulation: lifespan decrease up to 40%
- RPT1: manipulation: lifespan decrease up to 33%
- RPT2: manipulation: lifespan decrease up to 68%
- RPT3: manipulation: lifespan decrease up to 55%
- RPT5: manipulation: lifespan decrease up to 85%
- RPT6: manipulation: lifespan decrease up to 63%
- RQC2: manipulation: lifespan decrease up to 30%
- RRD2 (peptidylprolyl isomerase RRD2): manipulation: lifespan decrease
- RRG1: manipulation: lifespan decrease up to 50%
- RRG7: manipulation: lifespan decrease
- RRG8: manipulation: lifespan decrease
- RRG9: manipulation: lifespan decrease
- RRM3 (DNA helicase): manipulation: lifespan decrease up to 30%
- RRT12: manipulation: lifespan decrease
- RSF2: manipulation: lifespan decrease
- RSM18: manipulation: lifespan decrease
- RSM24: manipulation: lifespan decrease
- RTC2: manipulation: lifespan decrease
- RTC6: manipulation: lifespan decrease
- RTG1: manipulation: lifespan decrease
- RTG2: manipulation: lifespan decrease
- RTT10 (tRNA (34-2'-O)-methyltransferase regulator RTT10): manipulation: lifespan decrease
- RTT107: manipulation: lifespan decrease up to 30%
- RXT2: manipulation: lifespan decrease
- SAC1: manipulation: lifespan decrease up to 40%
- SAC6: manipulation: lifespan decrease up to 40%
- SAG1: manipulation: lifespan decrease
- SAK1 (serine/threonine protein kinase SAK1): manipulation: lifespan decrease
- SAL1: manipulation: lifespan decrease up to 20%
- SAP30: manipulation: lifespan decrease
- SCJ1 (Scj1p): manipulation: lifespan decrease
- SDS3: manipulation: lifespan decrease
- SEC66: manipulation: lifespan decrease
- SEI1: manipulation: lifespan decrease
- SET1: manipulation: lifespan decrease up to 29%
- SET3 (histone-binding protein SET3): manipulation: lifespan decrease
- SGF29: manipulation: lifespan decrease
- SGF73: manipulation: lifespan decrease
- SGT2: manipulation: lifespan decrease up to 50%
- SHG1: manipulation: lifespan decrease up to 25%
- SHY1 (cytochrome oxidase assembly protein SHY1): manipulation: lifespan decrease
- SIC1: manipulation: lifespan decrease
- SIF2: manipulation: lifespan decrease
- SIP18: manipulation: lifespan decrease up to 30%
- SIP3: manipulation: lifespan decrease
- SIR3 (chromatin-silencing protein SIR3): manipulation: lifespan decrease up to 20%
- SIZ1: manipulation: lifespan decrease up to 50%
- SKA1 (Ska1p): manipulation: lifespan decrease
- SKM1: manipulation: lifespan decrease up to 25%
- SKN7: manipulation: lifespan decrease
- SKO1 (Sko1p): manipulation: lifespan decrease
- SLA1: manipulation: lifespan decrease up to 60%
- SMI1: manipulation: lifespan decrease
- SMT1: manipulation: lifespan decrease
- SOL2: manipulation: lifespan decrease
- SPC72: manipulation: lifespan decrease up to 80%
- SPE2 (adenosylmethionine decarboxylase SPE2): manipulation: lifespan decrease up to 50%
- SPS19: manipulation: lifespan decrease up to 30%
- SPT10: manipulation: lifespan decrease
- SPT8: manipulation: lifespan decrease
- SRO77: manipulation: lifespan decrease
- SSA4: manipulation: lifespan decrease
- SSK1 (mitogen-activated protein kinase kinase kinase SSK1): manipulation: lifespan decrease
- SSK2: manipulation: lifespan decrease
- SSN3: manipulation: lifespan decrease up to 50%
- SSO1: manipulation: lifespan decrease up to 50%
- SSO2: manipulation: lifespan decrease
- SSP120: manipulation: lifespan decrease
- STE11: manipulation: lifespan decrease up to 25%
- STF1: manipulation: lifespan decrease
- SUR1: manipulation: lifespan decrease
- SWC5: manipulation: lifespan decrease up to 50%
- SWD1: manipulation: lifespan decrease up to 20%
- SWD3: manipulation: lifespan decrease up to 15%
- SWE1: manipulation: lifespan decrease
- SWF1: manipulation: lifespan decrease up to 30%
- SWI6 (transcriptional regulator SWI6): manipulation: lifespan decrease
- SWS2: manipulation: lifespan decrease
- SXM1: manipulation: lifespan decrease
- SYC1: manipulation: lifespan decrease
- SYH1: manipulation: lifespan decrease up to 20%
- SYM1: manipulation: lifespan decrease up to 50%
- SYS1: manipulation: lifespan decrease
- TAN1: manipulation: lifespan decrease
- TCM62: manipulation: lifespan decrease
- TDA5 (Tda5p): manipulation: lifespan decrease up to 30%
- TED1: manipulation: lifespan decrease
- THR4: manipulation: lifespan decrease
- TMC1: manipulation: lifespan decrease
- TOM71: manipulation: lifespan decrease
- TOP1: manipulation: lifespan decrease up to 60%
- TPC1: manipulation: lifespan decrease up to 20%
- TPK1: manipulation: lifespan decrease up to 40%
- TPK3: manipulation: lifespan decrease up to 15%
- TPM1: manipulation: lifespan decrease up to 40%
- TRM44: manipulation: lifespan decrease
- TRS85: manipulation: lifespan decrease
- TRX1: manipulation: lifespan decrease up to 50%
- TVP15: manipulation: lifespan decrease up to 50%
- TVP23: manipulation: lifespan decrease up to 50%
- TWF1: manipulation: lifespan decrease up to 50%
- UBC8: manipulation: lifespan decrease up to 50%
- UBI4: manipulation: lifespan decrease
- UBP14: manipulation: lifespan decrease
- UBP6: manipulation: lifespan decrease up to 32%
- UBP8: manipulation: lifespan decrease
- UBX4: manipulation: lifespan decrease
- UFD2: manipulation: lifespan decrease
- UME6: manipulation: lifespan decrease up to 40%
- UPF3: manipulation: lifespan decrease
- UPS2: manipulation: lifespan decrease
- VAB2: manipulation: lifespan decrease
- VAC17 (Vac17p): manipulation: lifespan decrease
- VAC8: manipulation: lifespan decrease
- VAM10: manipulation: lifespan decrease
- VAM3: manipulation: lifespan decrease up to 60%
- VAM7: manipulation: lifespan decrease up to 70%
- VHS3 (phosphopantothenoylcysteine decarboxylase complex subunit VHS3): manipulation: lifespan decrease
- VID22: manipulation: lifespan decrease up to 50%
- VMA1 (H(+)-transporting V1 sector ATPase subunit A): manipulation: lifespan decrease up to 30%
- VMA2: manipulation: lifespan decrease up to 80%
- VMA21: manipulation: lifespan decrease up to 60%
- VMA6: manipulation: lifespan decrease up to 60%
- VMS1: manipulation: lifespan decrease up to 25%
- VPS20: manipulation: lifespan decrease up to 16%
- VPS21: manipulation: lifespan decrease
- VPS24: manipulation: lifespan decrease
- VPS25: manipulation: lifespan decrease
- VPS27: manipulation: lifespan decrease
- VPS30: manipulation: lifespan decrease
- VPS34: manipulation: lifespan decrease up to 60%
- VPS38: manipulation: lifespan decrease
- VPS41: manipulation: lifespan decrease up to 40%
- VPS62: manipulation: lifespan decrease
- VPS8 (CORVET complex membrane-binding subunit VPS8): manipulation: lifespan decrease
- VRP1: manipulation: lifespan decrease up to 50%
- VTA1: manipulation: lifespan decrease
- VTC5: manipulation: lifespan decrease up to 30%
- WHI2: manipulation: lifespan decrease up to 40%
- WHI3: manipulation: lifespan decrease up to 25%
- WSC4: manipulation: lifespan decrease up to 30%
- YBR225W: manipulation: lifespan decrease up to 40%
- YBR284W: manipulation: lifespan decrease
- YCP4: manipulation: lifespan decrease
- YCR043C: manipulation: lifespan decrease
- YCR050C: manipulation: lifespan decrease
- YDL057W: manipulation: lifespan decrease
- YDR262W: manipulation: lifespan decrease up to 30%
- YHC3: manipulation: lifespan decrease up to 20%
- YHL008C (uncharacterized protein): manipulation: lifespan decrease
- YIA6: manipulation: lifespan decrease up to 30%
- YIH1: manipulation: lifespan decrease
- YKU70: manipulation: lifespan decrease
- YKU80: manipulation: lifespan decrease
- YLR460C: manipulation: lifespan decrease up to 30%
- YME1: manipulation: lifespan decrease up to 50%
- YMR084W: manipulation: lifespan decrease
- YMR099C: manipulation: lifespan decrease
- YNL190W: manipulation: lifespan decrease
- YNR066C: manipulation: lifespan decrease up to 50%
- YOS9: manipulation: lifespan decrease up to 10%
- YPC1: manipulation: lifespan decrease up to 15%
- YPK1: manipulation: lifespan decrease up to 20%
- YPL150W: manipulation: lifespan decrease
- YPQ1: manipulation: lifespan decrease up to 36%
- YPT7: manipulation: lifespan decrease up to 40%
- YUH1: manipulation: lifespan decrease up to 30%
- ZIP1: manipulation: lifespan decrease up to 30%
